microRNA set: protoporphyrinogen IX biosynthetic process (GO:0006782)
Species: Homo sapiens
Database: miEAA, GO Annotations indirect mature

microRNAs (27):
- hsa-miR-20a-5p
- hsa-miR-375-3p
- hsa-miR-98-5p
- hsa-miR-937-3p
- hsa-miR-5582-3p
- hsa-miR-1-3p
- hsa-miR-548o-3p
- hsa-miR-181a-5p
- hsa-miR-30c-5p
- hsa-miR-30a-5p
- hsa-miR-17-5p
- hsa-miR-106b-5p
- hsa-miR-361-5p
- hsa-miR-181c-5p
- hsa-miR-519d-3p
- hsa-miR-526b-5p
- hsa-miR-643
- hsa-miR-181b-5p
- hsa-miR-6869-5p
- hsa-miR-124-3p
- hsa-miR-20b-5p
- hsa-miR-1323
- hsa-miR-218-5p
- hsa-miR-181d-5p
- hsa-miR-15b-5p
- hsa-miR-93-5p
- hsa-miR-578
